# Basal cell carcinoma

Organism: Homo sapiens
Source: Harmonizome dataset GWAS Catalog SNP-Phenotype Associations
Set type: phenotype
Association: gene-phenotype associations by manual GWAS curation
Measurement: genetic association by data aggregation from genome-wide association and other genetic association studies

A skin carcinoma affecting basal cells. (Human Disease Ontology, DOID_2513)

Genes (9):
- TP53 (tumor protein p53)
- MC1R (melanocortin 1 receptor)
- TGM3 (transglutaminase 3)
- PADI6 (peptidyl arginine deiminase 6)
- RGS22 (regulator of G protein signaling 22)
- CLPTM1L (CLPTM1 like)
- LINC-PINT (long independently transcribed non-coding RNA, p53 induced transcript)
- CDKN2B-AS1 (CDKN2B and CDKN2A antisense cis and trans regulatory RNA 1)
- KRT5 (keratin 5)

Link: https://www.ebi.ac.uk/gwas/search?query=Basal cell carcinoma
